# simazine

Organism: Homo sapiens
Source: DSigDB
Evidence: PubChem bioassay activity

Targets (1):
- KAT2A (lysine acetyltransferase 2A): Potency 28.1838 uM
